Organism: Dictyostelium discoideum
Source: Gene Ontology annotations
Aspect: molecular function
Evidence codes: IBA biological aspect of ancestor

Genes annotated directly (1):
- gtf2f1: enables, IBA

GO term: TFIIF-class transcription factor complex binding
Binding to a general RNA polymerase II transcription factor belonging to the TFIIF complex, one of the factors involved in formation of the preinitiation complex (PIC) by RNA polymerase II.
Identifier: GO:0001096
Synonyms: TFIIF-class transcription factor binding
Parent terms: is a RNA polymerase II general transcription initiation factor binding
